Organism: Homo sapiens
Source: Harmonizome dataset DisGeNET Gene-Disease Associations
Set type: disease
Association: gene-disease associations curated from genetic association studies
Measurement: genetic association by data aggregation from genome-wide association and other genetic association studies

Genes (22):
ACTN4 APOL1 CD2AP CFHR5 COL4A3 COL4A4 COL4A5 FN1 INF2 ITGB4 LAMA5 LAMB2 LAMB3 LMX1B MYH9 NPHS2 PDSS2 PLCL1 SCARB2 SMARCAL1 TRPC6 WT1

Gene list: Familial Hematuria
Link: https://www.disgenet.org/browser/0/1/0/C1305904
